Organism: Mus musculus
Source: DoRothEA
Confidence scale: A (highest, curated) to E (lowest, predicted from motifs or co-expression)

Confidence A, negative mode of regulation (6):
Muc1 Rela Etl4 Ncoa2 Ptgs2 Serpinb5

Confidence A, positive mode of regulation (125):
Erbb3, Pmepa1, Krt8, Prkcd, 1700025G04Rik, Ddc, Dhx15, Igf1r, Ppp2r5d, Hsd17b11, Grb10, Ubc, Ifi35, Anapc10, Mt2, Cdkn1a, Myc, Cited2, Stk39, Vegfa, Nup214, Pin1, Spdef, Orm1, Appbp2,
Rbmx, Atf6, Orm3, Rnase4, Sox4, H2-Q5, Tnfrsf1a, Cpt2, Orm2, Med1, Ndrg1, Gnl1, Lifr, Acad12, Egfr, Rbpms, Eef1akmt3, Stxbp2, Nme7, Cd4, Cdc6, Trps1, Npat, Esrra, Smarca2,
Pin1rt1, Pmaip1, Xpa, Btd, Dbi, Mrps27, Klf5, Pigr, Klk4, Jun, Pnrc1, Fkbp5, Hes1, Tesk1, Gtf2f1, Hk2, Slc25a11, Prps1, Fam174b, Elf3, Scap, Suox, Sord, Hnrnpa1, Atm,
Ptpn9, Banf1, Akr1b1, Zbtb16, Sms, Snai2, Ccng2, Zfhx4, Vapa, H2-T13, Babam2, Qsox1, Akt1, Foxa1, Fam13a, Zcchc9, Acad10, Rbmxl1, Ddt, Atp2b4, Acp3, Mmp13, Glrx, Ap2m1, Nkx3-1,
Cdkl5, Kcnh2, Tmprss2, Sdf2, Cdh2, Npepps, Il1r1, Ahsg, Igfbp3, Scnn1a, Susd6, Crisp4, Coasy, Krt18, Eif3i, Ube2d3, Serpini1, Pex6, Thra, Ptprm, Prps1l3, Fxyd3, Abce1, Eya2, Pgc

Transcription factor: Ar (androgen receptor)
